Organism: Arabidopsis thaliana
Source: Gene Ontology annotations
Aspect: molecular function
Evidence codes: IDA direct assay

Shown not to apply (1):
- NOA1 (P-loop containing nucleoside triphosphate hydrolases superfamily protein): enables, IDA PMID:18801746

GO term: nitric-oxide synthase activity
Catalysis of the reaction: L-arginine + n NADPH + n H+ + m O2 = citrulline + nitric oxide + n NADP+.
Identifier: GO:0004517
Synonyms: nitric oxide synthase activity
Parent terms: is a oxidoreductase activity, acting on paired donors, with incorporation or reduction of molecular oxygen, NAD(P)H as one donor, and incorporation of one atom of oxygen
